PROK2 (Homo sapiens): relations recorded in curated interaction databases

PROK2 interacts with ADGRV1 (BioGRID) [PMID 33961781]; APLP2 (BioGRID) [PMID 33961781]; CPE (BioGRID) [PMID 33961781]; GAPDHS (BioGRID) [PMID 33961781]; HAPLN3 (BioGRID) [PMID 33961781]; LENG8 (BioGRID) [PMID 33961781]; LRP1B (BioGRID) [PMID 33961781]; POF1B (BioGRID) [PMID 33961781]; POTEF (BioGRID) [PMID 33961781]; TMBIM1 (IntAct/BioGRID) [PMID 32296183]; TMOD1 (BioGRID) [PMID 33961781]; VWDE (BioGRID) [PMID 33961781].